SMBVL(WBbt:0004974)
Caenorhabditis elegans, WormEnrichr library Anatomic Associations WormBase 2018

Set type: genes associated with an anatomical structure

Genes (11):
ceh-24, cho-1, efn-2, flp-12, lim-4, sox-3, unc-17, unc-42, unc-7, unc-9, vab-8
